Organism: Homo sapiens
Source: ChEA3 tissue library, brain
Content: genes co-expressed with the factor in samples of this tissue

Co-expressed genes (300):
ZNF658B ARMC8P1 AL121657.4 MORF4L1P6 RP11-308N19.5 HNRNPA1P72 HMGN2P20 SPIN3 ZNF654 GTF2A1L RP11-75A9.3 MTND5P2 EGFEM1P DTWD1 CYP2A6 RP11-132E11.3 MYH7 MTND6P18 AF213884.1 MTCO2P27 RP11-57A24.2 ZNF12 IDO1 AC007000.10 PTPN20
TCAF2P1 CT55 RBM22P1 AC007919.18 TBX15 PPIP5K2 CNEP1R1 RP11-340I6.4 KCTD20 ATP5PBP3 LRRC37A3 UHRF2 SPDYE18 GEN1 RP11-715F3.1 ARB2A IL1RAPL1 RP11-527L4.9 SMIM23 PCDHB8 TTC3 RP11-404K5.3 IFNA21 POLR2B ZNF700
FOXL2NB VTA1 METTL27 TMEM87A ZNF570 AC009237.16 SIKE1 CRB1 ZNF253 CHD9 ANKAR RP11-175I6.1 RSL24D1P6 GPATCH2L NDUFB4P11 SMIM35 GGNBP1 BCLAF1 RP11-698E18.1 CEP44 WDR73 LRRTM4 PDCL SPATA6L CLCN5
DIP2C-AS1 PTPN2P2 LRRC49 ZSCAN30 RP11-403E24.1 ASCC1 RP11-317B17.4 CDH12P2 SNRPGP10 KDM5A RP11-486G15.1 EPPIN ROBO2 ADGRG6 SRSF3 ARHGAP42 DUTP3 MCTP2 DDX4 CAPRIN2 RPL30P13 CDK7 SLC9D1 HEATR5A DSTYK
POTEC C4BPB PARP15 DPYD LRRC28 KCNH6 GRM6 STT3A EYS RP11-153M7.3 FBXO11 SIN3A USH1G CAPS2 NPAP1 RAPGEF6 ETV5 RPL23AP10 IQCB2P OPN1SW ARHGAP15 SRSF6 GLIPR1L1 CD46 TANC2
TCF4 SFT2D2 FRK RP1-145M24.1 HTN3 TAS2R4 FMO5 PTPRM SLC30A2 PLRG1 GTF2F2P1 TECRL COLEC11 ANKRD36C MARCKS CNTNAP3P1 TTC8 LRRC27 DCUN1D4 TEFM TMEM182 RDH16 DPY19L4 TMLHE LDHAL6CP
IFNW1 NEK1 AC243756.1 CASD1 RIOK2 ZDHHC15 DEFB109B RP11-749H20.3 CA12 GADL1 SEPTIN7 ZNF518A GPR34 OSR2 RP11-403D15.1 FAM91A1 REDIC1 RP11-327P2.7 TPH2 ARF6 SOX6 TMEM167A RPL19P14 ZNF662 TMED8
GAS2L3 MTND5P30 ELOVL6 MTND6P7 CLN5 IPO9 MTCO1P51 CCDC82 MORF4L1 ZC3H11D ATP5F1AP10 TRUB1 CXADRP1 RXFP2 CFAP69 RSPRY1 HACE1 TRAPPC3L FBXL13 RP11-484L7.2 ARID4A RAPGEF2 ZFYVE16 WAPL RP11-15B24.5
ARL4A FCRL5 SKIC3 HTN1 ADGRE4P ANKRD36BP2 TNFRSF13B NOL4 SLC35A5 RP11-585F1.6 OTOS ALPK1 CYSLTR1 CCDC169 RSPH3 RFX3 FUT8 TMEM33 SNTG1 PABPC4L BAG5 MIPOL1 REV3L GVINP1 MORC4
RNF13 PRF1 RIMOC1 PAIP1 ADAM20 ASTN2 CNTNAP3B ZFAND6 IQCF3 RP5-1173P7.1 METTL14 MPPED2 ZNF471 ATRX RPL7P11 RC3H2 CNGB3 ZNF418 RP11-1H15.1 ACSM2B OR7D2 SIM2 MBNL1 VCPIP1 CFL1P6
RP1-76C18.1 SIGLEC14 B4GALNT2 CTA-313A17.3 AKR1B15 AGBL3 ACSM2A REXO1L1P JAKMIP2 KCNE4 SLC25A20 AC013429.5 IREB2 RP11-191H23.1 BSND RP11-113D6.10 FAM111A CTLA4 PRH1-PRR4 SEC14L6 ELOVL2 KCNH7 RP11-460G11.2 ALG10B GFI1B
FCGR2B TFPI CPLANE1 ZNF286A STMN1 GPBP1 GNG12 SLFN12L BLOC1S6 RSPH10B2 QNG1 APC RIF1 LDHB RNF34 WDR17 TSPYL3 HSPE1P27 ATF2 CTD-2554C21.2 SLC14A2 CYP4F8 DFFA RP1-224A6.8 SPDYE21

Transcription factor: ZNF658 (zinc finger protein 658)
